adult claw neuron
Drosophila melanogaster, Alliance of Genome Resources curated wild-type expression

Adult cholinergic neuron of the central brain that sends four claw-like projections to the posterior brain (Sun et al., 2022). It receives input from DN clock neurons and has presynapses in the gamma lobe of the mushroom body (Sun et al., 2022). Its activity enhances sleep depth (Sun et al., 2022). There are around 20 of these neurons per hemisphere (Sun et al., 2022).

Identifier: FBbt:00059243
Synonyms: CL neuron
Parent terms: is a adult cholinergic neuron

Genes expressed here (1):
- ChAT (Choline acetyltransferase): (adult stage, in situ reporter) PMID:35525241
